negative regulation of mitochondrial calcium ion concentration
Gallus gallus, Gene Ontology annotations

Any process that decreases the concentration of calcium ions in mitochondria.

Identifier: GO:0051562
Synonyms: mitochondrial calcium ion concentration reduction; reduction of calcium ion concentration in mitochondria; reduction of calcium ion concentration in mitochondrion; reduction of mitochondrial calcium ion concentration
Parent terms: is a mitochondrial calcium ion homeostasis
Aspect: biological process
Evidence codes: IEA electronic annotation

Genes annotated directly (2):
- LETM1 (leucine zipper and EF-hand containing transmembrane protein 1): involved in, IEA
- MICU2 (mitochondrial calcium uptake 2): involved in, IEA
